peripheral nervous system axon regeneration
Bos taurus, Gene Ontology annotations

The regrowth of axons outside the central nervous system (outside the brain and spinal cord) following an axonal injury.

Identifier: GO:0014012
Synonyms: axon regeneration in peripheral nervous system
Parent terms: is a axon regeneration
Aspect: biological process
Evidence codes: ISS sequence or structural similarity

Genes annotated directly (2):
- APOD (apolipoprotein D): involved in, ISS
- NEFL (neurofilament light chain): involved in, ISS
